CD28 dependent Vav1 pathway
Homo sapiens, Harmonizome dataset Reactome Pathways 2024

Link: https://reactome.org/PathwayBrowser/#/R-HSA-389359
Set type: pathway
Association: protein-pathway associations from curated pathways
Measurement: association by literature curation

Genes (12):
CD28, CD80, CD86, CDC42, FYN, GRB2, LCK, PAK1, PAK2, PAK3, RAC1, VAV1
